Phosphoinositide 3-kinase, accessory (PIK) domain
Homo sapiens, Harmonizome dataset InterPro Predicted Protein Domain Annotations

Link: https://www.ebi.ac.uk/interpro/entry/IPR001263
Set type: protein domain
Association: protein-protein domain associations by sequence similarity to domain signatures
Measurement: association by computational motif search

Genes (9):
PI4KB, PIK3CD, PIK3C2A, PIK3CG, PIK3C2B, PIK3C2G, PIK3CA, PIK3CB, PIK3C3
